SH3D19 (Homo sapiens): relations recorded in curated interaction databases

SH3D19 interacts with ACTB (BioGRID) [PMID 34079125]; ACTR3 (BioGRID) [PMID 34079125]; ADAM10 (BIND/IntAct/HPRD) [PMID 15280379, 25036101]; ADAM12 (BIND/IntAct/HPRD) [PMID 15280379]; ADAM15 (BIND/HPRD) [PMID 15280379]; ADAM17 (BIND/HPRD) [PMID 15280379]; ADAM9 (BIND/HPRD) [PMID 15280379]; AP2B1 (BioGRID) [PMID 34079125]; CAPZB (BioGRID) [PMID 35271311]; CDC42 (IntAct/BioGRID) [PMID 20936779, 31871319]; CDH1 (BioGRID) [PMID 25468996]; CFH (BioGRID) [PMID 34943047]; CLTA (BioGRID) [PMID 34079125, 35271311]; CLTB (BioGRID) [PMID 34079125]; CLTC (IntAct) [PMID 35044719]; CXADR (BioGRID) [PMID 34079125]; DCTN1 (BioGRID) [PMID 34079125]; DNM2 (BioGRID) [PMID 33961781]; EGFR (IntAct/BioGRID) [PMID 35384245]; ELAVL1 (BioGRID) [PMID 19322201]; EZR (BioGRID) [PMID 34079125]; FGFR1 (IntAct/BioGRID) [PMID 35384245]; FGFR4 (IntAct/BioGRID) [PMID 35384245]; GRB2 (IntAct/BioGRID) [PMID 20936779]; IMPDH2 (BioGRID) [PMID 34079125].
SH3D19 interacts with KDM1A (BioGRID) [PMID 34079125]; LYN (BioGRID) [PMID 34079125]; MAPRE1 (BioGRID) [PMID 34079125]; MAPRE3 (BioGRID) [PMID 34079125]; METTL6 (BioGRID) [PMID 35831314]; NAA40 (BioGRID) [PMID 33916271]; NPHP1 (IntAct/BioGRID) [PMID 26638075]; OCLN (BioGRID) [PMID 34079125]; PFN1 (BioGRID) [PMID 34079125]; PRPH (BioGRID) [PMID 34079125]; PTPN23 (BioGRID) [PMID 34761192]; RAB5A (BioGRID) [PMID 34079125]; RDX (BioGRID) [PMID 34079125]; RHOB (BioGRID) [PMID 34079125]; SFN (IntAct/BioGRID) [PMID 36931259]; SH3GL1 (HPRD) [PMID 14551139]; SH3GL3 (HPRD) [PMID 14551139]; SH3KBP1 (IntAct/BioGRID) [PMID 19531213, 28514442, 33961781]; SH3RF1 (BioGRID) [PMID 32296183]; SH3YL1 (IntAct/BioGRID/HPRD) [PMID 12615363, 25416956, 28514442, 32296183, 33961781]; SOS2 (HPRD) [PMID 14551139]; SYNJ1 (IntAct) [PMID 35914814]; TBRG4 (BioGRID) [PMID 32877691]; TJP1 (BioGRID) [PMID 34079125]; TJP2 (BioGRID) [PMID 34079125].
SH3D19 interacts with TUBA4A (BioGRID) [PMID 34079125]; UBC (IntAct) [PMID 20360068, 26496610]; VIRMA (BioGRID) [PMID 29507755]; WWP2 (BioGRID) [PMID 33961781]; YWHAB (IntAct/BioGRID) [PMID 36931259]; YWHAE (BioGRID) [PMID 35271311]; YWHAG (IntAct/BioGRID) [PMID 36931259]; YWHAH (IntAct/BioGRID) [PMID 36931259]; YWHAQ (IntAct/BioGRID) [PMID 36931259]; YWHAZ (IntAct/BioGRID) [PMID 35271311, 36931259]; ZYX (BioGRID) [PMID 34079125].